mRNA cis splicing, via spliceosome
Aspergillus nidulans FGSC A4, Gene Ontology annotations

The joining together, after removal of an intervening sequence composed of one or more introns, of two segments of the same RNA molecule via spliceosomal catalysis to produce an mRNA composed only of exon sequences that all came from the same primary transcript.

Identifier: GO:0045292
Synonyms: nuclear mRNA cis splicing, via spliceosome
Parent terms: is a mRNA splicing, via spliceosome
Child terms with annotated genes: cis assembly of pre-catalytic spliceosome (1); mRNA 5'-splice site recognition (2)
Aspect: biological process
Evidence codes: IBA biological aspect of ancestor; IEA electronic annotation; ISS sequence or structural similarity

Genes annotated directly (3):
- ANIA_04760 (putative pre-mRNA splicing factor): involved in, IBA; IEA
- cwc2 (protein cwc2): involved in, ISS
- prp8 (U4/U6-U5 snRNP complex subunit PRP8): involved in, IBA; IEA

Genes annotated directly: involved in, IEA (12):
ANIA_00727, ANIA_01249, ANIA_01260, ANIA_04398, ANIA_04936, ANIA_05535, ANIA_06142, ANIA_06681, ANIA_07014, ANIA_07447, ANIA_09362, cef1

Genes annotated directly: involved in, IBA (16):
- ANIA_01468 (putative pre-mRNA splicing factor)
- ANIA_01992 (U4/U6-U5 snRNP complex subunit SNU66)
- ANIA_02420 (U2 snRNP complex subunit HSH155)
- ANIA_04244 (pre-mRNA-splicing factor SPF27 family protein)
- ANIA_04520 (splicing factor cactin)
- ANIA_08001 (mRNA splicing protein YJU2)
- ANIA_08015 (SF3a splicing factor complex subunit PRP9)
- ANIA_09481 (Voldacs domain-containing protein)
- ANIA_10454 (telomere maintenance SDE2 family protein)
- ANIA_10484 (Saf4/Yju2 family protein)
- ANIA_10758 (AAR2 splicing factor family protein)
- bbp (putative zinc knuckle transcription factor/splicing factor MSL5/ZFM1)
- cwc15
- cwc22
- slu7 (mRNA splicing protein SLU7)
- syf2

Further genes annotated to more specific terms (3):
clf1, ANIA_01635, AN1951
